MYB57 binding targets
Arabidopsis thaliana, Plant Cistrome DAP-seq (O'Malley et al. 2016)

Family: MYB
Product: myb domain protein 57
GEO sample: GSM1925457
Assay: DAP-seq on PCR-amplified, unmethylated leaf genomic DNA
Peaks: 2510
Target rule: peak summit from 1,000 bp upstream to 200 bp downstream of the gene start

Genes with a peak near their start (848):
AT2G38304, ZIF1, SK42, AT3G14560, AHP3, AT4G09810, AT2G01330, MYB6, AT4G01355, AT5G35890, Tic62, AT1G76270, ECT1, SNOR37-2, AT1G16950, AT3G19370, ILA, LYM3, AT3G28220, ADR1, AT5G54000, APX5, LHCB2.2, PDF1A, AT2G04230,
CYP72A14, AT4G19920, LCR14, AT5G42895, D-CDES, AT5G42232, CRLK1, 5PTASE11, AT5G53920, AT3G45620, SK41, ABCB26, AT3G55700, YSL7, LYK2, AT3G41768, RHM1, AT5G47710, BASS2, AT3G55180, MIR164b, AT1G05980, AT1G56400, AT5G07571, UBC34,
AT1G06645, CEL5, CDC2, AT5G27330, GATL10, PTR5, AT3G07010, AT1G51745, RALFL32, AT5G38810, AT1G23560, NGA1, AT5G03000, DAD2, AT1G31710, AT1G44542, AT3G22100, AT2G34190, AT2G29600, CPK31, AT2G42100, CKL2, AT2G42310, AT2G01023, AT3G04000,
AT4G10430, AT1G64610, AT3G51400, HMG1, AT1G01350, HB52, AT1G66245, AT3G26730, AT3G24190, MPK1, AT5G25170, LAP1, AT1G06100, AT1G02210, AT2G32430, AT5G19800, AT4G10613, AT2G21570, PnsB5, AT3G05640, AT4G14190, AT2G42835, KAT5, AT5G53420, MIR835,
AT1G51970, ADR1-L3, AT4G08360, AT5G24610, arpc2b, AT5G03560, VSP1, AT2G01600, AT2G40070, NF-YA3, TPPB, AT1G58037, AT3G23300, AT5G25970, eIFiso4G1, NIP1, AT3G48840, CYP71B8, AT5G58375, XBCP3, LSU3, AL2, AT2G01010, SCP2, GA2OX6,
HSL2, ARO3, LAC17, CYP94B3, TET16, AT5G02990, AT2G34186, AT5G54990, AT5G38080, DIR1, AT2G31141, SLAH1, RECQSIM, AT3G02880, AT4G31100, AT3G17890, MYB76, AT4G21630, MCM9, AT1G73530, AT5G37870, AT1G71360, AT2G33510, PR1, AT1G47980,
AT4G08345, AT3G23245, Tic20-IV, AT2G21430, AT2G18150, AT1G58245, AT1G63100, LCR27, AT5G41110, AT1G14688, AT4G00695, AT2G40990, TIM44-2, U6acat, AT1G48698, AT3G60286, AT3G05670, POB1, AT2G16870, SERAT1;1, AT3G17130, CIPK18, AT2G18720, AT1G13195, CDKD1;1,
AT5G40400, RS40, AT2G21185, AT2G33705, PAH1, AT3G14600, TPS1, AT1G49470, AT5G35760, RHA1B, EMB1586, AT5G25550, AT5G20290, AT1G45242, AT5G47510, LCR12, AT2G44280, AT3G25160, AT5G64650, MYB49, AT4G39810, GUS1, PAP27, AKR2B, AT4G02420,
PS2, NIP4;2, CRK37, AT5G61260, AT5G34882, SWEET14, AT4G24070, SFGH, AT3G18773, AT1G24560, AT3G62380, AT4G03420, AT1G42440, AT2G37030, AT1G02700, AT3G60780, ARA7, AT2G37200, AT1G64370, AT1G50620, DRL1, GDU2, AT4G30750, AT5G62865, AT5G43930,
CSA1, UMAMIT1, AT4G18860, CER1, AT2G24834, AT4G14200, IMB1, AT1G12064, AT3G22436, AT1G51400, AT3G54250, AT1G45231, MEE3, AT5G54830, AT2G01800, SYP122, AT4G38300, AT3G21330, AT1G22630, AT1G76170, CYP86A2, AT1G12451, AT2G35585, NDL2, AT5G11225,
ACLA-2, AT1G23650, ATSAC1, AT4G10510, APC4, AT2G20450, AT5G39220, AT4G24060, AT5G06940, AT1G80520, AT3G07425, AT5G04885, 4CL3, AT5G61865, cwINV4, AT1G48570, AT1G58310, AT2G22880, AT1G15002, LSD1, TT4, AT5G16170, AT5G55320, AT2G08986, GSTU20,
CXE18, LOG5, FMO GS-OX1, LBD15, AT5G26620, AT3G56350, ATMAP65-6, MYB3, AT5G02550, SNRK2.7, ULT2, AT5G23535, AT5G59790, HAI3, AT3G27200, MSD1, AT1G62333, ADT4, AT1G47940, MCC1, AT4G15960, AT4G18815, AT2G36295, HCD1, AT5G06130,
RAB8, AT2G15980, AT1G53541, PDLP4, AT1G52540, AT3G24670, AT3G43402, AOP3, CASP4, AT5G11460, AT4G18810, RGP4, AT5G46550, AT3G50030, CBL1, FRB1, CLE26, COQ3, ATG12A, UGT88A1, TT2, AT1G23724, MYBC1, AT2G41473, RRA1,
MES15, MIND, CID6, AT1G26620, AT5G37550, AT2G32280, AT5G09210, AT5G44300, AT1G48280, CcdA, AT3G04540, AT3G58450, AT1G15385, VPS45, AT2G20970, AT5G04310, AT1G07220, PMEPCRF, sks5, AT4G27570, AT1G75290, iqd8, AT4G11355, AT1G53542, AT5G27530,
AT1G06560, CYSD1, RRA2, AT4G30450, ACBP6, AT4G14368, AT1G12000, AT5G58530, AT5G07675, AT4G10890, ACA.l, ORG4, AT5G43410, PIRL6, AT5G16040, AT3G09990, AT2G34910, AT4G22050, AGL21, MIR396b, BGLU36, AT4G13790, CYSD2, AT1G60400, AT1G07450,
AT4G11290, AT1G75560, AT2G22942, AT1G08230, AT5G58620, QWRF8, AT3G09310, AT3G26770, MEMB11, SRO1, AT5G40275, AT1G16860, PNC2, BCAT3, G2484-1, GolS10, AT1G47530, AT4G40011, KAB1, AT1G05270, AT1G52820, AT5G47430, AT5G20180, AT1G10280, UTR6,
AT2G34730, AT3G53650, AT5G53380, AT2G44130, AT3G09570, AT5G12890, NIT1, TRM9, TIM9, AT3G01690, AT2G41360, ZFP8, MIR413, NUDT24, AT2G43261, AT5G56365, AT4G01670, AT1G23350, AT5G39010, ADL6, CNGC6, AT3G28216, AT3G15070, ABO5, AT5G26731,
MAPR3, AT2G19300, RLP33, AGL24, SOS5, FBA4, IBH1, AT3G60770, cPT5, EIF4G, OBF5, AT1G77520, AT1G15490, AT5G52380, AT2G19050, NAC074, AT5G43530, AT2G04680, AT3G58570, AT3G15180, AT3G61715, AT3G60710, IAA15, ARPC3, AT5G23750,
AT1G75166, AT5G04320, TRX-M4, LACS9, AT1G72180, SULTR1;2, ESC, CRK25, AT5G23840, AT1G75163, AT5G19485, AT4G22485, AT1G50140, WRKY28, AT2G30730, AT3G50764, LBD20, HSFA1E, AT4G13220, AT5G47700, AT5G27930, AT5G46150, PSL4, LBD1, AOC2,
AT3G16880, AT5G38760, IRX3, AT3G60560, AT5G10740, AT5G23240, STP12, AT2G16990, AT5G19060, AT5G63740, AT2G30350, AT1G17285, AT3G18870, SnRK1.3, AT3G06390, AT3G50120, LpxD1, GALS2, GATL5, AT3G45880, AT5G46560, AT4G29970, AT1G21440, AT3G02610, GAUT12,
AT3G25270, AT4G05040, AT1G07795, LysoPL2, FBA6, AT3G44330, AT1G72820, AT3G55170, CYSC1, WRKY56, AT5G64110, AT1G65870, AT3G15410, AT2G44430, AT3G15080, AT1G73066, DLAH, AT5G51390, NSL1, AT4G28350, AT1G80150, AT4G35980, LPR1, AT1G01570, VAP27-1,
PDIL1-4, AT3G09980, AT5G51950, QWRF4, AT1G20490, AT3G46300, AT1G73550, AT5G55510, AT1G52140, RAP2.11, TUA3, AT1G64910, MYB89, AT5G44400, emb2191, AT1G78560, AT3G58330, AT1G48610, AT1G27135, AT2G20921, AT3G24180, AtRZ-1b, AT3G46110, AT4G32272, AT5G27967,
AT1G45229, PES1, AT4G24130, AT3G25280, AT4G29700, IREG2, AT4G37295, AT4G35655, bZIP42, AT3G22022, AT5G45360, AT3G55672, AT1G76600, LOV1, AT5G10990, AT3G57890, BAG6, MAPKKK18, AT4G34800, VIP4, AT5G61300, AT5G09580, AT4G21926, GAD4, AT1G06002,
NAC053, AT1G54950, AT4G15680, AT2G24830, OBP1, AT3G16210, iqd17, RBL1, STY8, AT2G47660, NHL2, MSL5, AGP2, AT2G24650, AT3G56360, AT2G04235, AT4G01330, AT5G63350, AT1G35333, TTN5, AT1G20540, AT2G37478, CYCP3;2, AT4G32510, AT3G05425,
AT3G54804, AT4G24975, AT1G04140, AAE2, AT5G27340, GSTU14, AT4G28340, CCH, AT3G62430, AT4G15260, AT2G26100, EMB2745, AT5G60650, AT1G22230, CTF7, AT2G07687, CPK23, RPS15AD, AT1G34040, SOS3, OTS2, NF-YA2, UGT73B2, AT1G59453, AT2G29710,
EDS1, AT1G17300, AP19, AT3G46270, AT2G37480, AT5G65380, MIR159a, AT5G16160, AT1G34047, AT2G20440, TOM1, CYP96A11, AT1G15010, AT5G35120, CAP1, CIPK23, TPR2, AT5G27370, AT5G19880, TBL7, AT3G50230, AL4, CCR1, AT1G06630, AT3G62960,
AT2G17556, AT5G41590, AT5G04750, ABCB9, AT4G32120, PEN2, AT2G19385, AACT1, AT1G48160, AT3G50123, AT1G75580, TET14, AT1G68030, AT3G04360, SMO2-1, AT1G02110, SPL7, AT1G65810, AT1G14430, AT5G47435, NGA2, AT5G17795, AT4G33080, WOX14, AT5G56770,
AGL61, AT1G06550, AT5G54400, AT3G19184, CHR11, HRS1, AT1G12460, SWEET13, AT1G75570, MIR838, AT3G53890, SWEET4, AT4G33865, AT5G50345, MRH1, AT4G23370, ATE2F2, RSH3, AT5G50801, VAP27-2, REME1, TSM1, LINC2, AT1G72950, AT5G52810,
AT3G05050, AT3G61720, AT2G40116, AT5G50340, PRB1, NS2, AT1G62863, AT3G14960, RWP1, AT5G04860, AT1G47900, AT1G44970, AT3G23160, AT3G46750, AT5G20820, AT2G21340, AT1G16858, WRKY7, UBP18, AT5G14150, NPGR2, AT1G76065, NF-YA6, ACR12, AT3G58440,
PUP15, AT3G51560, AT2G05812, AT1G05380, AT1G65720, AT3G29630, AT5G62350, FBA2, AT5G05820, AT4G31320, AT1G22060, AT5G52130, AT4G12540, AT3G13660, AT2G35580, AT1G22470, AT4G22520, ROPGEF11, AT2G31730, LRB1, AT2G18600, AT2G36290, UBA1, AT3G41762, AT1G72010,
AT4G21323, AT3G25870, AT5G43066, AT3G11100, XTH25, CLE6, AT5G42223, AT1G11850, RTFL15, MIOX1, AT1G48690, AT4G37710, CYP81F4, TPX2, GPDHC1, AT3G06170, AT1G75530, AT1G69570, AT1G24530, AT1G77620, AT1G34418, AT5G08010, CYP81D1, UXS4, RAN4,
AT4G37290, AT5G14160, AT2G36916, AT4G18670, WLIM1, CPN20, AT1G31620, AGL49, AT3G57790, AT4G01023, AT1G74820, AT3G23460, AT2G22420, HSP17.6A, ATL8, AT3G28480, AT1G03640, OCT6, PTAC7, AT4G01790, AT3G28440, NRPB1, BBD1, CASP5, AT5G02240,
AT3G10880, HTB11, AT1G76070, SBE2.1, AT1G07460, SCRL27, SCRL18, CYP81D5, DCP5-L, AT3G61113, AT5G39020, AT2G30650, TSBtype2, AT4G34790, AT2G25185, AT1G35420, AAP2, AT3G56740, AT1G23640, AT5G12360, AT1G72240, AT4G13860, AT2G46550, PEL1, ABCG18,
AT1G05925, AT1G53543, FLR1, GC1, scpl39, TT16, AT4G11970, ACA11, AT1G58110, AT2G30720, AT3G02065, AT4G35810, AT1G57906, AT1G24010, AT5G12040, AT3G23310, AT5G59105, MHK, AT1G26300, AT2G32110, AT3G58430, AT4G21640, EMB1144
